Organism: Homo sapiens
Source: Gene Ontology annotations
Aspect: molecular function
Evidence codes: IBA biological aspect of ancestor; IPI physical interaction

Genes annotated directly (1):
- APLP1 (amyloid beta precursor like protein 1): enables, IPI with ADRA2B PMID:16531006; IBA

GO term: alpha-2B adrenergic receptor binding
Binding to an alpha-2B adrenergic receptor.
Identifier: GO:0031695
Parent terms: is a adrenergic receptor binding
